MIB1 (Homo sapiens): relations recorded in MSigDB transcription factor motif sets

MIB1 has its expression controlled by FOXN1; GTF3A; NRF1; SP1; SP3.